Organism: Homo sapiens
Source: miEAA, NPInter mature

microRNAs (91):
hsa-miR-424-5p, hsa-miR-2909, hsa-miR-219a-1-3p, hsa-miR-1248, hsa-miR-320b, hsa-miR-1206, hsa-miR-548c-3p, hsa-miR-3162-5p, hsa-miR-497-3p, hsa-miR-30e-3p, hsa-miR-23b-3p, hsa-miR-1304-5p, hsa-miR-195-3p, hsa-miR-181a-3p, hsa-miR-30a-3p, hsa-miR-23a-3p, hsa-miR-1976, hsa-miR-1305, hsa-miR-603, hsa-miR-16-1-3p, hsa-miR-323b-3p, hsa-miR-15a-3p, hsa-miR-200a-3p, hsa-miR-4275, hsa-miR-181c-3p,
hsa-miR-542-3p, hsa-miR-2278, hsa-miR-4272, hsa-miR-19a-3p, hsa-miR-15b-5p, hsa-miR-888-3p, hsa-miR-23c, hsa-miR-320d, hsa-miR-885-3p, hsa-miR-493-3p, hsa-miR-320a-3p, hsa-miR-32-3p, hsa-miR-338-3p, hsa-miR-4274, hsa-miR-1237-3p, hsa-miR-448, hsa-miR-3165, hsa-miR-320c, hsa-miR-29b-2-5p, hsa-miR-411-3p, hsa-miR-573, hsa-miR-2116-3p, hsa-miR-549a-3p, hsa-miR-16-2-3p, hsa-miR-30d-3p,
hsa-miR-1255b-5p, hsa-miR-576-3p, hsa-miR-182-3p, hsa-miR-3138, hsa-miR-107, hsa-miR-194-5p, hsa-miR-136-3p, hsa-miR-141-3p, hsa-miR-513a-3p, hsa-miR-181d-5p, hsa-miR-4328, hsa-miR-223-3p, hsa-miR-340-3p, hsa-miR-466, hsa-miR-3182, hsa-miR-502-3p, hsa-miR-1257, hsa-miR-1915-3p, hsa-miR-424-3p, hsa-miR-571, hsa-miR-26a-2-3p, hsa-miR-130a-3p, hsa-miR-22-3p, hsa-miR-330-3p, hsa-miR-103a-2-5p,
hsa-miR-508-3p, hsa-miR-15b-3p, hsa-miR-186-3p, hsa-miR-125a-3p, hsa-miR-335-3p, hsa-miR-181b-5p, hsa-miR-1255a, hsa-miR-545-3p, hsa-miR-561-3p, hsa-miR-548p, hsa-miR-1251-5p, hsa-miR-4262, hsa-miR-3119, hsa-miR-219a-2-3p, hsa-miR-379-3p, hsa-miR-205-3p

microRNA set: SUGT1
